Organism: Gallus gallus
Source: Gene Ontology annotations
Aspect: molecular function
Evidence codes: IBA biological aspect of ancestor; IEA electronic annotation

Genes annotated directly (3):
- SLC22A3 (solute carrier family 22 member 3): enables, IEA
- SLC22A4 (solute carrier family 22 member 4): enables, IBA; IEA
- SLC22A5 (solute carrier family 22 member 5): enables, IBA; IEA

Further genes annotated to more specific terms (6):
DDO, SLC25A29, SLC16A9, SLC25A19, SLC25A20, SLC6A14

GO term: quaternary ammonium group transmembrane transporter activity
Enables the transfer of quaternary ammonium groups from one side of a membrane to the other. Quaternary ammonium groups are any compound that can be regarded as derived from ammonium hydroxide or an ammonium salt by replacement of all four hydrogen atoms of the NH4+ ion by organic groups.
Identifier: GO:0015651
Synonyms: quaternary amine transmembrane transporter activity; quaternary ammonium compound transporter activity
Parent terms: is a transmembrane transporter activity
Child terms with annotated genes: amino-acid betaine transmembrane transporter activity (2); carnitine transmembrane transporter activity (5); O-acyl-L-carnitine transmembrane transporter activity (2); thiamine pyrophosphate transmembrane transporter activity (1)
